microRNA set: inositol 145-trisphosphate-sensitive calcium-release channel activity
Species: Mus musculus
Database: miEAA, miRPathDB GO Molecular function mature

microRNAs (1):
- mmu-miR-16-5p
